normal single-stranded telomeric DNA binding
Schizosaccharomyces pombe, PomBase single-locus phenotype annotations

A molecular function phenotype in which occurrence of single-stranded telomeric DNA binding by a gene product is normal (i.e. indistinguishable from wild type). The relevant gene product may be encoded by the mutated gene, or by a different gene.

Identifier: FYPO:0005553
Synonyms: normal ssDNA telomeric binding
Parent terms: is a normal DNA binding

Genes whose perturbation gives this phenotype (1):
- pot1 (shelterin complex subunit Pot1): pot1-F520A (amino_acid_mutation, Not assayed or wild type, gel electrophoresis) PMID:26365187; pot1-F542A (amino_acid_mutation, Not assayed or wild type, gel electrophoresis) PMID:26365187; pot1-Y527A (amino_acid_mutation, Not assayed or wild type, gel electrophoresis) PMID:26365187; 3 more
